GO term: protein-folding chaperone binding
Species: Pseudomonas aeruginosa PAO1
Database: Gene Ontology annotations
Description: Binding to a chaperone protein, a class of proteins that bind to nascent or unfolded polypeptides and ensure correct folding or transport.
Identifier: GO:0051087
Synonyms: chaperone protein binding
Parent terms: is a protein binding
Aspect: molecular function
Evidence codes: IBA biological aspect of ancestor; IDA direct assay; IEA electronic annotation

Genes annotated directly (6):
- groES (co-chaperonin GroES): enables, IBA
- grpE (heat shock protein GrpE): enables, IEA
- hscB (co-chaperone HscB): enables, IEA
- PA1711 (hypothetical protein): enables, IDA PMID:20536183
- popB (translocator protein PopB): enables, IDA PMID:12654846
- popD (translocator outer membrane protein PopD): enables, IDA PMID:12654846
